# Nevoid basal cell carcinoma syndrome

Organism: Homo sapiens
Source: Enrichr library Rare Diseases AutoRIF ARCHS4 Predictions
Set type: genes associated with a disease
Resource: https://amp.pharm.mssm.edu/geneshot/

Genes (200):
ABCC1, ABL1, ACIN1, ACTN1, ACTN4, ADAM9, ADGRA2, AFF4, AKT1, AKT1S1, AMOTL1, ANKRD52, ANO6, AP3D1, APH1A, ARHGAP35, ARHGEF11, ARHGEF17, ATP2B4, BCAR1, BLTP2, BMP1, CALR, CALU, CAVIN1,
CD151, CD248, CD276, CDC42BPB, CENPB, CHPF2, CKAP4, CLIC4, CNOT12, COL12A1, COL16A1, COL4A2, COL5A1, COL5A2, COL6A1, COL6A2, CRIM1, CRTAP, CTNNA1, CTNND1, CYFIP1, DAG1, DAPK3, DDR2, DOCK1,
DVL3, ECE1, EFEMP2, EHD2, EIF4G1, EMILIN1, ERF, EVC, EXT1, EXT2, FAM120A, FBN1, FKBP10, FKBP9, FLII, FLNA, FN1, FNDC3B, FRMD6, FSTL1, GALNT2, GANAB, GAS6, GBF1, GCN1,
GNG12, GPC1, GPR107, GTF3C1, HDLBP, HEG1, HNRNPUL1, HUWE1, IGF2R, INF2, INPPL1, INTS1, ITGB1, ITGB5, KANK2, KDM5C, KIF13A, KIRREL1, LAMB1, LAMB2, LAMC1, LAMP1, LASP1, LIMA1, LMNA,
LOXL2, LRP1, LRP10, LRRC59, LTBP2, LZTS2, MAPKAPK2, MARVELD1, MGAT4B, MMP14, MMP2, MOGS, MPRIP, MRC2, MXRA8, MYH9, MYL9, MYO1C, MYO1E, MYOF, NAGLU, NCOR2, NDST1, NFE2L1, NIBAN2,
NID1, NOP9, NOTCH2, NPLOC4, NUCB1, NUMA1, OSMR, P4HB, PALM2AKAP2, PARVA, PCOLCE, PDGFRB, PHRF1, PIP5K1A, PLCB3, PLXNA1, PLXNB2, POFUT2, PTK7, PXDC1, PXDN, RAB11FIP5, RAD23B, RCN3, RRBP1,
SASH1, SCAF1, SCARF2, SDF4, SEC16A, SEC61A1, SELENON, SEPTIN9, SERPINH1, SH3BP4, SH3PXD2A, SH3PXD2B, SHC1, SKI, SLC12A4, SLC39A7, SLC4A2, SMTN, SNX33, SNX9, SUPT6H, SURF4, SYDE1, SZRD1, TAOK2,
TBC1D2B, TBC1D9B, TEAD1, TEAD3, TFE3, TIMP2, TLN1, TM9SF3, TMEM63B, TNS3, TPM4, TRAM2, TRIO, TRIP12, TRRAP, TSPAN4, TTYH3, UBR4, UPF1, VASN, WDR1, YAP1, ZC3H7B, ZDHHC5, ZSWIM8
